# tongue development (GO:0043586)

Organism: Homo sapiens
Source: miEAA, GO Annotations indirect mature

microRNAs (141):
- hsa-miR-548ad-5p
- hsa-miR-939-3p
- hsa-miR-3064-5p
- hsa-miR-144-3p
- hsa-miR-548ae-3p
- hsa-miR-7703
- hsa-miR-548x-3p
- hsa-miR-4423-5p
- hsa-miR-153-3p
- hsa-miR-4793-3p
- hsa-miR-3912-5p
- hsa-miR-19a-3p
- hsa-miR-548am-3p
- hsa-miR-548d-5p
- hsa-miR-30d-5p
- hsa-miR-656-5p
- hsa-miR-6512-3p
- hsa-miR-1227-3p
- hsa-miR-548n
- hsa-miR-7849-3p
- hsa-miR-4455
- hsa-miR-548b-5p
- hsa-miR-548c-3p
- hsa-miR-582-5p
- hsa-miR-6849-5p
- hsa-miR-548az-5p
- hsa-miR-4539
- hsa-miR-365b-3p
- hsa-miR-548ay-5p
- hsa-miR-2909
- hsa-miR-766-3p
- hsa-miR-664a-5p
- hsa-miR-548aq-3p
- hsa-miR-4252
- hsa-miR-215-5p
- hsa-miR-548aj-3p
- hsa-miR-7110-3p
- hsa-miR-30b-5p
- hsa-miR-378g
- hsa-miR-4727-3p
- hsa-miR-548ap-5p
- hsa-miR-612
- hsa-miR-198
- hsa-miR-3187-5p
- hsa-miR-5189-5p
- hsa-miR-559
- hsa-miR-548j-3p
- hsa-miR-130a-3p
- hsa-miR-4670-3p
- hsa-miR-203b-3p
- hsa-miR-410-3p
- hsa-miR-1279
- hsa-miR-548bb-3p
- hsa-miR-378a-3p
- hsa-miR-101-3p
- hsa-miR-548d-3p
- hsa-miR-548ae-5p
- hsa-miR-19b-3p
- hsa-miR-1231
- hsa-miR-149-5p
- hsa-miR-3129-3p
- hsa-miR-30c-5p
- hsa-miR-4486
- hsa-miR-6752-5p
- hsa-miR-6860
- hsa-miR-548ak
- hsa-miR-122b-5p
- hsa-miR-3120-5p
- hsa-miR-6836-3p
- hsa-miR-548i
- hsa-miR-4645-5p
- hsa-miR-5583-5p
- hsa-miR-4641
- hsa-miR-548h-3p
- hsa-miR-6849-3p
- hsa-miR-6787-3p
- hsa-miR-432-3p
- hsa-miR-548ap-3p
- hsa-miR-548aa
- hsa-miR-605-5p
- hsa-miR-6514-5p
- hsa-miR-2682-3p
- hsa-miR-548o-5p
- hsa-miR-4668-3p
- hsa-miR-548ac
- hsa-miR-30a-5p
- hsa-miR-7847-3p
- hsa-miR-320a-3p
- hsa-miR-548c-5p
- hsa-miR-548t-5p
- hsa-miR-6081
- hsa-miR-6720-5p
- hsa-miR-496
- hsa-miR-548h-5p
- hsa-miR-3151-3p
- hsa-miR-4673
- hsa-miR-4724-5p
- hsa-miR-6781-3p
- hsa-miR-130b-3p
- hsa-miR-548am-5p
- hsa-miR-6504-5p
- hsa-miR-661
- hsa-miR-3942-3p
- hsa-miR-1285-3p
- hsa-miR-3911
- hsa-miR-6771-3p
- hsa-miR-30e-5p
- hsa-miR-885-5p
- hsa-miR-548w
- hsa-miR-192-5p
- hsa-miR-548y
- hsa-miR-6873-3p
- hsa-miR-4653-3p
- hsa-miR-3152-5p
- hsa-miR-548t-3p
- hsa-miR-548j-5p
- hsa-miR-548ah-3p
- hsa-miR-27a-5p
- hsa-miR-6504-3p
- hsa-miR-6817-3p
- hsa-miR-5586-3p
- hsa-miR-4690-3p
- hsa-miR-548ar-5p
- hsa-miR-361-3p
- hsa-miR-188-3p
- hsa-miR-5685
- hsa-miR-548ab
- hsa-miR-548z
- hsa-miR-4794
- hsa-miR-124-3p
- hsa-miR-548bb-5p
- hsa-miR-6869-5p
- hsa-miR-365a-3p
- hsa-miR-4460
- hsa-miR-548as-5p
- hsa-miR-548au-5p
- hsa-miR-3681-5p
- hsa-miR-508-5p
- hsa-miR-196a-3p
- hsa-miR-548a-5p
- hsa-miR-548aq-5p
